# rRNA (guanosine-2'-O-ribose)-methyltransferase activity

Organism: Rattus norvegicus
Source: Gene Ontology annotations
Aspect: molecular function
Evidence codes: IEA electronic annotation; ISO sequence orthology

Catalysis of the reaction: S-adenosyl-L-methionine + rRNA = S-adenosyl-L-homocysteine + rRNA containing 2'-O-methylguanosine.

Genes annotated directly (2):
- Mrm1 (mitochondrial rRNA methyltransferase 1): enables, IEA; ISO
- Mrm3 (mitochondrial rRNA methyltransferase 3): enables, IEA; ISO

Identifier: GO:0070039
Synonyms: rRNA (guanosine-2'-O-)-methyltransferase activity
Parent terms: is a rRNA (guanine) methyltransferase activity; is a RNA 2'-O-methyltransferase activity
